high-density lipoprotein particle clearance (GO:0034384)
Rattus norvegicus, miEAA, GO Annotations indirect mature

microRNAs (3):
- rno-miR-455-5p
- rno-miR-125a-3p
- rno-miR-125a-5p
